Organism: Bacillus subtilis 168
Source: iModulonDB, dataset nicolas
Method: independent component analysis of an RNA expression compendium
Expression variance explained: 0.55%

Member genes:
- S412 (new_1229759_1229848): intergenic region
- S1137 (new_3036410_3036583): 3'UTR of rpsD
- S1198 (new_3224669_3224824_c): 5'UTR of yugJ
- S1200 (new_3224826_3225137_c): intergenic region
- S1427 (new_3788276_3788397_c): intergenic region

iModulon: Noise – Diamide 15 iModulon
Function: Likely accounting for noise in the diamide after 15 minutes and LBG exponential conditions
Category: Uncharacterized
